Organism: Schizosaccharomyces pombe
Source: PomBase single-locus phenotype annotations

Genes whose perturbation gives this phenotype (4):
- rpm1 (3' ssRNA-specific 3'-to-5' exonuclease): rpm1delta (deletion, transcript expression level) PMID:18304578
- pet127 (RNA metabolism pathway protein Pet127): pet127delta (deletion, gel electrophoresis) PMID:17292401
- trz2 (3'-tRNA-processing endonuclease Trz2): trz2-1 (amino_acid_mutation, Not assayed or wild type, gel electrophoresis) PMID:23928301; trz2-1 (amino_acid_mutation, Not assayed or wild type, quantitative PCR) PMID:23928301
- rpm2 (ATP-dependent RNA helicase Rpm2): rpm2delta (deletion, transcript expression level) PMID:18304578

Phenotype: increased level of mitochondrial polycistronic RNA precursors
A cell phenotype observed in the vegetative growth phase of the life cycle in which the amount of any mitochondrially-encoded polycistronic RNA precursors measured in the cell is higher than normal.
Identifier: FYPO:0002587
Synonyms: increased level of mitochondrial polycistronic RNA precursors during vegetative growth
Parent terms: is a increased RNA level during vegetative growth
